Organism: Rattus norvegicus
Source: Gene Ontology annotations
Aspect: biological process
Evidence codes: IBA biological aspect of ancestor; IEA electronic annotation; ISO sequence orthology

Genes annotated directly (5):
- Fcgr2a (Fc gamma receptor 2A): acts upstream of or within, ISO
- Fcgr1a (Fc gamma receptor 1A): acts upstream of or within, ISO | involved in, IBA; IEA; ISO
- Fcgr3a (Fc gamma receptor 3A): involved in, IBA; ISO
- Fcgr2b (Fc gamma receptor 2B): involved in, IBA
- LOC134481532 (low affinity immunoglobulin gamma Fc region receptor III): acts upstream of or within, ISO

GO term: antibody-dependent cellular cytotoxicity
Cytolysis of target cells by natural killer cells, eosinophils, neutrophils, monocytes, or macrophages following engagement of antibodies bound to the target cells by Fc receptors on the effector cells.
Identifier: GO:0001788
Synonyms: ADCC; antibody dependent cell death; antibody dependent cell killing; antibody-dependent cell death; antibody-dependent cell killing; type VI hypersensitivity
Parent terms: is a type IIa hypersensitivity; is a leukocyte mediated cytotoxicity
